# microtubule anchoring at centrosome

Organism: Caenorhabditis elegans
Source: Gene Ontology annotations
Aspect: biological process
Evidence codes: IBA biological aspect of ancestor

Any process in which a microtubule is maintained in a specific location in a cell by attachment to a centrosome.

Genes annotated directly (1):
- noca-2 (EF-hand domain-containing protein): involved in, IBA

Identifier: GO:0034454
Parent terms: is a microtubule anchoring at microtubule organizing center
